microRNA: cfa-miR-105a
Species: Canis lupus familiaris
Database: miRDB v6.0
Method: targets predicted by MirTarget, scored from 50 to 100; a score above 80 is most likely real

Predicted targets, score 80 to 90 (66):
- ITGB6 (integrin subunit beta 6)
- STRIP2 (striatin interacting protein 2)
- CAMTA1 (calmodulin binding transcription activator 1)
- FMO1 (flavin containing dimethylaniline monoxygenase 1)
- SETX (senataxin)
- ABHD2 (abhydrolase domain containing 2, acylglycerol lipase)
- ZNF461 (zinc finger protein 461)
- FAM133A (family with sequence similarity 133 member A)
- HIPK3 (homeodomain interacting protein kinase 3)
- TERF1 (telomeric repeat binding factor 1)
- UBE2D2 (ubiquitin conjugating enzyme E2 D2)
- CELF1 (CUGBP Elav-like family member 1)
- SOHLH2 (spermatogenesis and oogenesis specific basic helix-loop-helix 2)
- HPS5 (HPS5 biogenesis of lysosomal organelles complex 2 subunit 2)
- HECA (hdc homolog, cell cycle regulator)
- SLC30A5 (solute carrier family 30 member 5)
- NUF2 (NUF2 component of NDC80 kinetochore complex)
- OSBPL8 (oxysterol binding protein like 8)
- DUT (deoxyuridine triphosphatase)
- ITGA6 (integrin subunit alpha 6)
- PIP4K2B (phosphatidylinositol-5-phosphate 4-kinase type 2 beta)
- YES1 (YES proto-oncogene 1, Src family tyrosine kinase)
- MRFAP1 (Morf4 family associated protein 1)
- SLITRK5 (SLIT and NTRK like family member 5)
- FGFBP3 (fibroblast growth factor binding protein 3)
- NCEH1 (neutral cholesterol ester hydrolase 1)
- HERC3 (HECT and RLD domain containing E3 ubiquitin protein ligase 3)
- TM9SF2 (transmembrane 9 superfamily member 2)
- MB21D2 (Mab-21 domain containing 2)
- ZC3H12C (zinc finger CCCH-type containing 12C)
- CYP51A1 (cytochrome P450 family 51 subfamily A member 1)
- SPMIP3 (sperm microtubule inner protein 3)
- STXBP5 (syntaxin binding protein 5)
- CDK12 (cyclin dependent kinase 12)
- PAXBP1 (PAX3 and PAX7 binding protein 1)
- MAP7 (microtubule associated protein 7)
- UQCRH (ubiquinol-cytochrome c reductase hinge protein)
- TMEM183A (transmembrane protein 183A)
- COPS4 (COP9 signalosome subunit 4)
- STT3B (STT3 oligosaccharyltransferase complex catalytic subunit B)
- FASLG (Fas ligand)
- LOC491788 (small ubiquitin-related modifier 1-like)
- FGA (fibrinogen alpha chain)
- KBTBD8 (kelch repeat and BTB domain containing 8)
- REST (RE1 silencing transcription factor)
- MCC (MCC regulator of WNT signaling pathway)
- ZIC3 (Zic family member 3)
- HNRNPH3 (heterogeneous nuclear ribonucleoprotein H3)
- HTATSF1 (HIV-1 Tat specific factor 1)
- CEP20 (centrosomal protein 20)
- TMEM45A (transmembrane protein 45A)
- TRA2B (transformer 2 beta homolog)
- TIMD4 (T cell immunoglobulin and mucin domain containing 4)
- GNA13 (G protein subunit alpha 13)
- TRAM1 (translocation associated membrane protein 1)
- RHOBTB1 (Rho related BTB domain containing 1)
- TM9SF3 (transmembrane 9 superfamily member 3)
- PAN3 (poly(A) specific ribonuclease subunit PAN3)
- LRRC8B (leucine rich repeat containing 8 VRAC subunit B)
- SLC24A2 (solute carrier family 24 member 2)
- CCDC3 (coiled-coil domain containing 3)
- LOC607095 (lysine-rich arabinogalactan protein 19-like)
- GPD1L (glycerol-3-phosphate dehydrogenase 1 like)
- BRWD3 (bromodomain and WD repeat domain containing 3)
- SSH2 (slingshot protein phosphatase 2)
- ITGB8 (integrin subunit beta 8)

Predicted targets, score 90 to 100 (36):
ARK2N, CBL, CCDC171, COPS8, DHX40, DNAJB14, DSN1, EEA1, FAM174A, FLRT2, FSD1L, KHDC4, LIMS1, MBD4, MGARP, MORF4L2, MRAP2, NEK7, PCDH18, PIGG, POMP, PTPRG, QDPR, RAPGEF2, RNF170,
SEL1L, SLC5A8, SLF2, SMNDC1, SNX25, SUZ12, TFCP2, TJP1, TWF1, UBE2K, YIPF5

Transcript models since retired from RefSeq, score 80 or more (183):
XM_003432014, XM_003433555, XM_003433561, XM_003639531, XM_003640017, XM_003640097, XM_005615498, XM_005617256, XM_005618218, XM_005618242, XM_005618243, XM_005618880, XM_005618904, XM_005618908, XM_005618909, XM_005619190, XM_005619490, XM_005619809, XM_005619810, XM_005619811, XM_005621729, XM_005622224, XM_005623386, XM_005623441, XM_005624835,
XM_005626066, XM_005626354, XM_005628606, XM_005629168, XM_005629169, XM_005629173, XM_005629385, XM_005629387, XM_005629787, XM_005629929, XM_005630704, XM_005631781, XM_005631925, XM_005633733, XM_005634332, XM_005634333, XM_005634334, XM_005635549, XM_005636107, XM_005636108, XM_005636110, XM_005636171, XM_005636825, XM_005637569, XM_005637629,
XM_005637931, XM_005638093, XM_005638094, XM_005638390, XM_005639112, XM_005639400, XM_005639402, XM_005640090, XM_005640091, XM_005641699, XM_005641874, XM_014106499, XM_014106503, XM_014106504, XM_014107804, XM_014107805, XM_014107806, XM_014108132, XM_014108215, XM_014108217, XM_014109166, XM_014109167, XM_014109174, XM_014110045, XM_014110282,
XM_014110455, XM_014110587, XM_014110588, XM_014110589, XM_014110681, XM_014110781, XM_014111710, XM_014111894, XM_014111895, XM_014111896, XM_014111897, XM_014111898, XM_014112035, XM_014112040, XM_014112041, XM_014112047, XM_014112051, XM_014112052, XM_014112054, XM_014112063, XM_014112266, XM_014112275, XM_014112970, XM_014112972, XM_014113007,
XM_014113183, XM_014113891, XM_014113893, XM_014113895, XM_014114706, XM_014115659, XM_014115662, XM_014115664, XM_014115888, XM_014115889, XM_014115890, XM_014115892, XM_014115895, XM_014115927, XM_014115928, XM_014115929, XM_014116111, XM_014116112, XM_014116420, XM_014116421, XM_014116422, XM_014117775, XM_014117776, XM_014117777, XM_014117778,
XM_014117898, XM_014118596, XM_014118822, XM_014119017, XM_014119018, XM_014119019, XM_014119393, XM_014119394, XM_014119395, XM_014119396, XM_014119397, XM_014119400, XM_014119555, XM_014119572, XM_014119573, XM_014119576, XM_014120651, XM_014120652, XM_014121082, XM_014121085, XM_014121086, XM_014121087, XM_014121088, XM_014121089, XM_014121090,
XM_014121091, XM_014121092, XM_014121249, XM_014121250, XM_014121251, XM_014121606, XM_014121776, XM_014121861, XM_014122304, XM_014122305, XM_014122306, XM_014122307, XM_014122308, XM_014122309, XM_014122310, XM_014122312, XM_014122313, XM_014122314, XM_014122315, XM_014122479, XM_532888, XM_533391, XM_534599, XM_535876, XM_536035,
XM_536680, XM_537442, XM_537811, XM_538800, XM_543942, XM_545371, XM_844638, XM_846524
